U2 snRNP
Danio rerio, Gene Ontology annotations

A ribonucleoprotein complex that contains small nuclear RNA U2, a heptameric ring of Sm proteins, as well as several proteins that are unique to the U2 snRNP, most of which remain associated with the U2 snRNA both while the U2 snRNP is free or assembled into a series of spliceosomal complexes.

Identifier: GO:0005686
Synonyms: snRNP U2
Parent terms: is a spliceosomal snRNP complex
Aspect: cellular component
Evidence codes: IBA biological aspect of ancestor; IEA electronic annotation

Genes annotated directly (1):
- sf3b1 (splicing factor 3b, subunit 1): part of, IBA; IEA

Genes annotated directly: part of, IBA (6):
snrpa1, rbmx2, sf3b4, snrpe, snrpg, sf3b3
